# VAX2 (ventral anterior homeobox 2)

Organism: Homo sapiens
Source: ChEA3 tissue library, liver
Content: genes co-expressed with the factor in samples of this tissue

Co-expressed genes (300):
ABCC1 SIX1 DCTN1 ZBTB12 RGS20 DLX1 DUX4L50 FERMT1 LMNA ETV4 PKM RP11-1166P10.1 MYBBP1A RP11-989E6.13 YKT6 TMEM59L TPD52L2 SH3GL1 TEAD4 ISL2 PYCR1 PHLDA3 HOMER3 SYNC STK32C
KIF7 TOR4A ZNF668 CHN1 SMPD4 SP5 ARFGAP1 SEPTIN9 PRPF6 TRIM62 IPO4 IFT52 G6PC3 LDOC1 CCT3 MRGBP GNA12 PRMT1 SLC52A2 GPRIN1 EIPR1 GJC2 FHOD1 GPR3 LZTS2
NLE1 KLF14 PIANP FOXD1 CHPF2 HOXA3 TLCD3A SLC16A3 SH2D5 SIX4 NOC2L NIBAN2 GJA3 XXYLT1 AC005251.3 SPHK1 ARSB SCX GLI2 ATP6V1B1 NAT14 SH3RF3 TMEM184B REEP2 PELP1
FAM171A2 DLX2 NCDN SYDE1 SOX12 CCDC137 GNL1 FLYWCH2 SPEF1 LIMK1 ANO4 CCT7 DPF1 MNX1 TWIST2 NONO CACNB1 RASGRF2 ARMC9 DBN1 ALYREF ADGRB2 DUX4L37 RP11-598D12.4 DBIL5P
CTC-281F24.5 KREMEN2 SLC4A11 SHC3 IGLVIVOR22-1 DDA1 KIRREL1 QRFP CYCSP10 RP13-685P2.7 CTHRC1 FKBP10 HMGA2 SAP130 CDR2L UBTD1 NES MMP17 TAGLN3 FGFBP3 ARSI PPM1G BTN2A3P HRH1 FDXR
KITLG CTXN1 RPS7 LMNB2 EPOP CFAP184 RP13-39P12.2 CTB-50L17.10 NUCLEOLIN DCTN5 GALR2 SNX12 AATF ZNF503 AC006987.4 TMEM237 ADISSP CCDC85B TBX2 PDLIM7 FOXL1 NPM3 DDX54 SRM TMTC1
TPM2 CANT1 DHX37 HPS6 EPHB2 GDF1 FZD2 PSMD2 NACC1 PIP5K1C CSPG4 RP11-178C3.8 P3H4 FSCN1 BYSL BPIFB6 PLIN3 POLR3H KIF3C EIF5A ITGA2 CHRND CD2BP2 ACTN1 CYP4F33P
PEA15 PXDN SAPCD2 ETV5 PLCG1 TIMP2 SNRPB LOXL1 EYA4 BSG ATIC OTX1 NME2 PSMC3IP LRP11 TUBB3 RAVER1 POP1 CNTNAP1 USP5 CCT4 ABCF2 EFTUD2 FOXK2 RIN1
RP11-100G15.7 ULBP3 TTYH3 SSR4P1 AFAP1 GAS6 RRP9 TRIM32 RCOR2 MARCHF4 CCDC102A MAPRE1 NCS1 CNP SPINDOC SEPTIN2 UCK2 MEX3A FLNA NME1 UBE2Z PLCB3 HOXB5 GPSM1 RGMB
VARS1 NALF1 TSSK5P RP11-73M18.2 COL6A4P1 SOCS5 NOP2 SMARCD1 RRP1 TRHDE ABCB9 DIRAS1 ACOT7 HSD17B1P1 COX4I1P2 SLC1A5 KCTD5 LPAR1 GLIS1 ADRM1 COL9A3 ZNF213 COLGALT1 CDKN1A RP11-583F2.6
SYT11 CLIP2 FIBCD1 MAP1A MAP4 RP11-599J14.2 NT5DC2 VOPP1 DNAJC5 EEF1E1P1 PALLD QSOX2 TMEM201 CIZ1 AC090094.1 WDR4 TMEM240 RP11-420C9.1 RRP1B CBARP HS6ST1 ATAD3A LHX1 SNPH P3H3
NELFB MPP3 PNMA1 TAS1R1 PPM1AP1 UXS1 MKS1 RABL6 TSN CRLF1 P2RX6 STMN3 FRMD6 EHMT2 CCAR2 TRMT6 EDIL3 SMYD5 RPL18AP7 PIERCE1 CCDC86 CTDNEP1 TOMM34 TWSG1 DHX8
